regulation of removal of superoxide radicals
Canis lupus familiaris, Gene Ontology annotations

Any process that modulates the frequency, rate or extent of removal of superoxide radicals.

Identifier: GO:2000121
Synonyms: regulation of removal of O2-; regulation of removal of oxygen free radicals
Parent terms: is a regulation of superoxide metabolic process; is a regulation of cellular response to oxidative stress; is a regulation of response to reactive oxygen species
Regulates: regulates removal of superoxide radicals
Aspect: biological process
Evidence codes: IEA electronic annotation

Genes annotated directly (3):
- ATP7A (ATPase copper transporting alpha): involved in, IEA
- CD36 (CD36 molecule): involved in, IEA
- NFE2L2 (NFE2 like bZIP transcription factor 2): involved in, IEA
